Organism: Mus musculus
Source: Gene Ontology annotations
Aspect: molecular function
Evidence codes: IBA biological aspect of ancestor; IEA electronic annotation; ISO sequence orthology; ISS sequence or structural similarity

Genes annotated directly (5):
- Eef2 (eukaryotic translation elongation factor 2): enables, ISO; IEA
- Mrpl18 (mitochondrial ribosomal protein L18): enables, ISS; IBA; IEA; ISO
- Nop53 (NOP53 ribosome biogenesis factor): enables, IBA; IEA; ISO
- Rpl11 (ribosomal protein L11): enables, IEA; ISO
- Rpl5 (ribosomal protein L5): enables, IEA; ISO

Genes annotated directly: enables, ISO (4):
- Hmgb1 (high mobility group box 1)
- Rpl3 (ribosomal protein L3)
- Rpl4 (ribosomal protein L4)
- Rpl7 (ribosomal protein L7)

Genes annotated directly: enables, ISS; IEA; ISO (5):
Gtf3a, Mdm2, Rpf2, Rrs1, Tst

GO term: 5S rRNA binding
Binding to a 5S ribosomal RNA, the smallest RNA constituent of a ribosome.
Identifier: GO:0008097
Parent terms: is a rRNA binding
